Organism: Homo sapiens
Source: Human Protein Atlas

Genes (179):
- ABCC8: (cell type enhanced, 264.2 nCPM)
- ACTL6B: (group enriched, 17.5 nCPM)
- AKAIN1: (group enriched, 19.2 nCPM)
- AMER3 (APC membrane recruitment protein 3): (cell type enhanced, 11.0 nCPM)
- ANKRD34C: (cell type enhanced, 1.8 nCPM)
- APLP1: (cell type enhanced, 175.9 nCPM)
- ARX: (cell type enhanced, 64.2 nCPM)
- ASPHD1: (cell type enhanced, 86.7 nCPM)
- BEX1: (cell type enhanced, 533.2 nCPM)
- BMP5: (cell type enhanced, 70.4 nCPM)
- BTBD17 (BTB domain containing 17): (cell type enhanced, 7.5 nCPM)
- C1QL1: (cell type enhanced, 81.7 nCPM)
- C2CD4A: (group enriched, 242.6 nCPM)
- C2CD4B: (cell type enhanced, 295.6 nCPM)
- CABP7: (cell type enhanced, 10.2 nCPM)
- CACNA1A: (cell type enhanced, 858.9 nCPM)
- CALCA: (group enriched, 46.3 nCPM)
- CALY: (cell type enhanced, 256.7 nCPM)
- CAMK2N2: (group enriched, 34.6 nCPM)
- CCDC92B: (cell type enhanced, 14.1 nCPM)
- CDK5R2: (group enriched, 62.5 nCPM)
- CELF3: (group enriched, 36.4 nCPM)
- CELSR3: (cell type enhanced, 12.5 nCPM)
- CFC1: (cell type enhanced, 55.6 nCPM)
- CHGB: (cell type enhanced, 3423.3 nCPM)
- CHRM4: (cell type enhanced, 5.8 nCPM)
- CHRNB2: (cell type enhanced, 8.3 nCPM)
- CIROZ: (group enriched, 34.2 nCPM)
- CNIH2: (cell type enhanced, 107.8 nCPM)
- CPE: (cell type enhanced, 2923.3 nCPM)
- CPLX2: (cell type enhanced, 122.5 nCPM)
- CRH: (group enriched, 148.3 nCPM)
- CRYBA2: (group enriched, 1063.7 nCPM)
- DNAJC12: (cell type enhanced, 390.4 nCPM)
- DUSP26: (cell type enhanced, 51.5 nCPM)
- EEF1A2: (cell type enhanced, 167.5 nCPM)
- ELAVL4: (cell type enhanced, 119.6 nCPM)
- ENSG00000256825: (cell type enhanced, 9.0 nCPM)
- ERO1B: (cell type enhanced, 742.5 nCPM)
- F10: (cell type enhanced, 287.8 nCPM)
- FAP: (group enriched, 213.1 nCPM)
- FBLL1: (cell type enhanced, 15.3 nCPM)
- FFAR1 (free fatty acid receptor 1): (cell type enriched, 34.2 nCPM)
- FOXA2: (cell type enhanced, 66.9 nCPM)
- FRMPD3: (cell type enhanced, 61.1 nCPM)
- G6PC2: (cell type enhanced, 1.8 nCPM)
- GAD2: (group enriched, 547.0 nCPM)
- GC: (cell type enhanced, 617.9 nCPM)
- GCG (glucagon): (cell type enriched, 80427.5 nCPM)
- GCK: (cell type enhanced, 55.9 nCPM)
- GJA3: (cell type enhanced, 5.2 nCPM)
- GJD2: (group enriched, 15.6 nCPM)
- GLP1R (glucagon like peptide 1 receptor): (cell type enhanced, 23.3 nCPM)
- GNAS: (cell type enhanced, 6202.3 nCPM)
- GPR119: (group enriched, 31.6 nCPM)
- GPRIN1: (cell type enhanced, 11.0 nCPM)
- GRIA3 (glutamate ionotropic receptor AMPA type subunit 3): (cell type enhanced, 266.5 nCPM)
- GRM4: (group enriched, 47.9 nCPM)
- HMGCLL1: (cell type enhanced, 180.1 nCPM)
- HS6ST3: (cell type enhanced, 1236.4 nCPM)
- HSD17B12: (cell type enhanced, 429.4 nCPM)
- IAPP: (cell type enriched, 1972.9 nCPM)
- IGFBPL1: (cell type enhanced, 21.0 nCPM)
- INA: (cell type enhanced, 66.9 nCPM)
- INS (insulin): (cell type enriched, 83209.9 nCPM)
- INS-IGF2: (cell type enriched, 38.1 nCPM)
- INSM1: (cell type enhanced, 85.1 nCPM)
- ISL1 (ISL LIM homeobox 1): (cell type enhanced, 194.0 nCPM)
- KCNA5 (potassium voltage-gated channel subfamily A member 5): (cell type enhanced, 23.2 nCPM)
- KCNH6: (cell type enhanced, 27.6 nCPM)
- KCNJ6: (cell type enhanced, 359.1 nCPM)
- KCNK16: (cell type enriched, 80.9 nCPM)
- KCNK17: (cell type enhanced, 38.2 nCPM)
- KCNK3: (cell type enhanced, 89.4 nCPM)
- KIF1A: (cell type enhanced, 129.2 nCPM)
- LHFPL4: (group enriched, 72.8 nCPM)
- LINGO2: (cell type enhanced, 684.8 nCPM)
- LMO1: (group enriched, 53.1 nCPM)
- LOXL4: (cell type enhanced, 67.8 nCPM)
- LRRC24: (cell type enhanced, 34.5 nCPM)
- MAFA: (cell type enhanced, 53.7 nCPM)
- MANEAL: (cell type enhanced, 19.2 nCPM)
- MAPK8IP2: (cell type enhanced, 42.0 nCPM)
- MARCHF4 (membrane associated ring-CH-type finger 4): (cell type enhanced, 71.4 nCPM)
- MBOAT4: (group enriched, 40.8 nCPM)
- MCHR1: (group enriched, 8.0 nCPM)
- MNX1 (motor neuron and pancreas homeobox 1): (cell type enhanced, 53.8 nCPM)
- MRAP2: (cell type enhanced, 52.0 nCPM)
- MRGPRE: (cell type enhanced, 2.2 nCPM)
- MTMR7: (cell type enhanced, 188.6 nCPM)
- MYO3A: (cell type enhanced, 263.1 nCPM)
- NANOS1: (cell type enhanced, 18.3 nCPM)
- NKX2-2: (group enriched, 71.0 nCPM)
- NKX6-1: (cell type enhanced, 40.9 nCPM)
- NOL4: (cell type enhanced, 397.4 nCPM)
- NPAS4 (neuronal PAS domain protein 4): (group enriched, 11.1 nCPM)
- NPC1L1: (cell type enhanced, 14.7 nCPM)
- NR0B1: (cell type enhanced, 20.7 nCPM)
- OPRD1: (group enriched, 9.3 nCPM)
- PAK3: (cell type enhanced, 827.2 nCPM)
- PAPPA2 (pappalysin 2): (cell type enhanced, 312.5 nCPM)
- PAPSS2: (cell type enhanced, 508.5 nCPM)
- PAX6 (paired box 6): (group enriched, 618.8 nCPM)
- PCDH17 (protocadherin 17): (cell type enhanced, 263.9 nCPM)
- PCDHA1: (group enriched, 2.6 nCPM)
- PCSK1: (cell type enhanced, 187.7 nCPM)
- PCSK1N: (cell type enhanced, 2847.0 nCPM)
- PCSK2: (group enriched, 902.6 nCPM)
- PDX1: (cell type enhanced, 18.4 nCPM)
- PLCXD3: (cell type enhanced, 325.5 nCPM)
- PNMA2: (cell type enhanced, 58.8 nCPM)
- POU6F2: (cell type enhanced, 198.9 nCPM)
- PPP1R1A (protein phosphatase 1 regulatory inhibitor subunit 1A): (group enriched, 210.4 nCPM)
- PPY: (cell type enriched, 1835.2 nCPM)
- PRRT1B: (cell type enhanced, 8.9 nCPM)
- PTPRN: (cell type enhanced, 617.8 nCPM)
- PTPRN2: (cell type enhanced, 538.8 nCPM)
- QPCT: (group enriched, 280.8 nCPM)
- RAB39A: (cell type enhanced, 37.8 nCPM)
- RAB39B: (cell type enhanced, 18.6 nCPM)
- RAB3B: (cell type enhanced, 269.9 nCPM)
- RFX6: (group enriched, 306.7 nCPM)
- RGS17: (cell type enhanced, 188.4 nCPM)
- RGS4: (group enriched, 146.2 nCPM)
- RGS7: (cell type enhanced, 692.4 nCPM)
- RIMS2: (cell type enhanced, 1181.8 nCPM)
- RIPPLY2: (cell type enhanced, 19.2 nCPM)
- RIPPLY3 (ripply transcriptional repressor 3): (cell type enhanced, 3.9 nCPM)
- RTL5: (cell type enhanced, 18.2 nCPM)
- SAMD11 (sterile alpha motif domain containing 11): (cell type enhanced, 72.1 nCPM)
- SAMD3: (cell type enhanced, 227.9 nCPM)
- SBK2: (group enriched, 3.1 nCPM)
- SCG2 (secretogranin II): (cell type enhanced, 2077.8 nCPM)
- SCG3: (cell type enhanced, 704.9 nCPM)
- SEPTIN3: (cell type enhanced, 23.2 nCPM)
- SEZ6L: (cell type enhanced, 183.2 nCPM)
- SEZ6L2: (cell type enhanced, 288.7 nCPM)
- SH3GL2: (cell type enhanced, 199.8 nCPM)
- SHISAL2B: (cell type enriched, 98.6 nCPM)
- SIM1: (cell type enhanced, 92.9 nCPM)
- SLC22A17: (cell type enhanced, 210.1 nCPM)
- SLC30A8: (cell type enriched, 664.9 nCPM)
- SLC35F3: (cell type enhanced, 552.9 nCPM)
- SLC35F4 (solute carrier family 35 member F4): (cell type enhanced, 239.9 nCPM)
- SLC7A2: (cell type enhanced, 621.3 nCPM)
- SMIM28: (cell type enhanced, 1.0 nCPM)
- SMIM32: (group enriched, 17.1 nCPM)
- SNAP25: (cell type enhanced, 372.8 nCPM)
- SOCS1: (cell type enhanced, 182.5 nCPM)
- SPRED3: (cell type enhanced, 31.1 nCPM)
- SST: (group enriched, 8515.8 nCPM)
- SSTR1: (cell type enhanced, 24.5 nCPM)
- SSTR3: (group enriched, 16.1 nCPM)
- ST8SIA3: (cell type enhanced, 60.4 nCPM)
- STMN2 (stathmin 2): (cell type enhanced, 165.2 nCPM)
- STX1A: (cell type enhanced, 93.5 nCPM)
- SYN1: (cell type enhanced, 14.7 nCPM)
- SYP (synaptophysin): (cell type enhanced, 108.6 nCPM)
- SYT14: (cell type enhanced, 179.3 nCPM)
- SYT4: (group enriched, 132.7 nCPM)
- SYT5: (cell type enhanced, 91.0 nCPM)
- SYT7: (cell type enhanced, 141.1 nCPM)
- TAGLN3: (cell type enhanced, 34.2 nCPM)
- TM4SF4: (cell type enhanced, 425.6 nCPM)
- TMEM132D: (cell type enhanced, 753.7 nCPM)
- TMEM196: (cell type enhanced, 82.2 nCPM)
- TMEM200A: (cell type enhanced, 62.4 nCPM)
- TMEM236 (transmembrane protein 236): (cell type enhanced, 128.9 nCPM)
- TMOD1: (cell type enhanced, 406.3 nCPM)
- TMSB15B: (cell type enhanced, 11.0 nCPM)
- TRPC4: (cell type enhanced, 56.3 nCPM)
- TTR: (group enriched, 53364.3 nCPM)
- TUNAR: (cell type enhanced, 47.5 nCPM)
- UBE2QL1: (cell type enhanced, 59.0 nCPM)
- UNC13A: (cell type enhanced, 126.6 nCPM)
- VGF: (cell type enriched, 910.9 nCPM)
- VWA5B2: (cell type enhanced, 65.6 nCPM)
- WNT4: (cell type enhanced, 224.2 nCPM)
- XKR7: (group enriched, 10.0 nCPM)

Gene class: Elevated expression in Pancreatic islet cells (cell type group)
